# New Onset Diabetes After Transplant

Organism: Homo sapiens
Source: DisGeNET, all sources
Class: Disease or Syndrome

Score below 0.1, mostly text-mined (6):
- IRS1 (insulin receptor substrate 1)
- ABCC8 (ATP binding cassette subfamily C member 8)
- TCF7L2 (transcription factor 7 like 2)
- IRS2 (insulin receptor substrate 2)
- ADIPOQ (adiponectin, C1Q and collagen domain containing)
- CRTC2 (CREB regulated transcription coactivator 2)

UMLS: C3896643
